Organism: Homo sapiens
Source: miEAA, miRPathDB GO Biological process mature

microRNAs (2):
- hsa-miR-675-5p
- hsa-miR-99a-5p

microRNA set: positive regulation of chromosome separation
